Agrobacterium tumefaciens (strain 15955): curated Gene Ontology annotations
Source: UniProt-GOA
Evidence codes: IDA direct assay; IPI physical interaction; ISS sequence or structural similarity

DNA-mediated transformation (biological process, GO:0009294)
- virE2 (Single-strand DNA-binding protein): involved in, ISS

cell outer membrane (cellular component, GO:0009279)
- virB7 (Type IV secretion system outer membrane lipoprotein VirB7): located in, ISS
- virB10 (Type IV secretion system protein VirB10): located in, ISS
- virB9 (Type IV secretion system protein VirB9): located in, ISS

extracellular region (cellular component, GO:0005576)
- virB1 (Type IV secretion system protein VirB1): located in, ISS
- virB2 (Type IV secretion system pilin protein VirB2): located in, ISS

host cell nucleus (cellular component, GO:0042025)
- virF (Virulence protein F): located in, IDA PMID:26571494
- virE2: located in, ISS in interaction with taxon 176299

periplasmic space (cellular component, GO:0042597)
- virB5 (Type IV secretion system protein VirB5): located in, ISS
- virB1: located in, ISS

pilus (cellular component, GO:0009289)
- virB5: located in, ISS
- virB2: located in, ISS

plasma membrane (cellular component, GO:0005886)
- virB8 (Type IV secretion system protein VirB8): located in, ISS
- virB1: located in, ISS
- virB4 (Type IV secretion system ATPase VirB4): located in, ISS
- virB3 (Type IV secretion system protein VirB3): located in, ISS
- virB2: located in, ISS
- virB11 (Type IV secretion system ATPase VirB11): located in, ISS
- virB10: located in, ISS
- virB6 (Type IV secretion system protein VirB6): located in, ISS

ATP hydrolysis activity (molecular function, GO:0016887)
- virB4: enables, ISS
- virB11: enables, ISS

DNA binding (molecular function, GO:0003677)
- virE2: enables, ISS

identical protein binding (molecular function, GO:0042802)
- virA (Wide host range VirA protein): enables, IPI with UniProtKB:P10799 PMID:21216996

protein binding (molecular function, GO:0005515)
- virF: enables, IPI with UniProtKB:Q8VZI9 PMID:26571494; enables, IPI with UniProtKB:Q9FFG0 PMID:26571494; enables, IPI with UniProtKB:Q39255 PMID:11250154
